microRNA set: ubiquitin-independent protein catabolic process via the multivesicular body sorting pathway (GO:0090611)
Species: Mus musculus
Database: miEAA, GO Annotations indirect mature

microRNAs (5):
- mmu-miR-466i-3p
- mmu-miR-340-5p
- mmu-miR-125b-5p
- mmu-miR-329-3p
- mmu-miR-362-3p
